Negative regulation of TCF-dependent signaling by WNT ligand antagonists
Rattus norvegicus, Reactome, Enrichment Map gene sets

Identifier: R-RNO-3772470.1
Note: members projected from human orthologs

Genes (7):
Dkk2, Dkk4, Kremen1, Kremen2, Lrp5, Lrp6, Sost
